Organism: Rattus norvegicus
Source: miRDB v6.0
Method: targets predicted by MirTarget, scored from 50 to 100; a score above 80 is most likely real

Predicted targets, score 80 to 90 (3):
Scrg1, Abcc12, Prss37

Predicted targets, score 90 to 100 (1):
Nus1

microRNA: rno-miR-184
